TRIP10
Homo sapiens, Harmonizome dataset Pathway Commons Protein-Protein Interactions

thyroid hormone receptor interactor 10.  (NCBI Entrez Gene Database, 9322)

Link: http://www.ncbi.nlm.nih.gov/gene/9322
Set type: interacting protein
Association: protein-protein associations from low-throughput or high-throughput protein-protein interaction data
Measurement: association by data aggregation

Genes (59):
ABL2, AKAP9, AP1B1, AP1G1, ARHGAP17, ASAP1, CDC42, CREBBP, CTNNB1, DAAM1, DNM2, F2RL2, FASLG, FNBP1, HTT, INPP5D, INTS9, LYN, OSBPL11, PARD6A, PDE6G, POLD1, POT1, PRKACA, PRKCI,
PRKCZ, RAC2, RAC3, RHOA, RHOB, RHOBTB1, RHOBTB2, RHOC, RHOD, RHOF, RHOG, RHOH, RHOJ, RHOQ, RHOT1, RHOT2, RHOU, RHOV, RXRA, SBK1, SLC2A4, SRC, STAT3, TBC1D2, TERF1,
THRB, TINF2, TSEN2, UBC, WAS, WASL, WBP11, WDR44, ZDHHC17
